# ewing

Organism: Homo sapiens
Source: Harmonizome dataset GeneRIF Biological Term Annotations
Set type: biological term
Association: gene-biological term associations from literature-supported statements describing functions of genes
Measurement: association by literature curation

Genes (104):
PDGFB, CAV1, VEGFA, TNFRSF8, PTK2, GSK3B, DTL, PRKCB, CD99, TNFSF11, ABHD6, AURKA, WNT5A, MIR363, PLD2, ADAMTS1, SPRY1, DRAM1, TARDBP, ZYX, TNC, CXCR4, EWSR1, KLF6, IL2RB,
FLI1, CCNB3, BCL11B, NPY1R, MMP1, CXCL12, AURKB, NFATC2, MMP3, NR0B1, SS18, SOX2, STEAP1, WEE1, DKK1, LGALS1, CXCR6, PDGFC, POU4F1, ID2, PDGFRB, MDM2, SMARCA5, ELAVL1, ALK,
RASSF1, MIR106A, FGF2, MIR145, CXCL16, RUNX3, PROM1, KIT, MMP9, PDGFRA, SOD2, EYA3, ERBB4, FGFR1, BIRC5, EPHA2, HDGF, KRT17, NKX2-2, NCAM1, TNFSF10, PIK3CG, RAC1, CTNNB1, WT1,
EGR2, CDK6, COL1A1, FOXM1, GLI1, IGF1R, CD40LG, MIR708, TP53, BCOR, OSM, PTPRD, ERG, MIR31, LIPI, RASSF2, DUX4, FZD3, CCK, EZH2, LOC284685, DKK2, BMI1, MIR30A, CCN3,
DSP, CIC, MET, PTGS2
